Organism: Homo sapiens
Source: Harmonizome dataset CTD Gene-Chemical Interactions
Set type: chemical
Association: gene-chemical associations by manual literature curation
Measurement: association by literature curation

Genes (7):
- CYP2C18 (cytochrome P450 family 2 subfamily C member 18)
- CYP2C19 (cytochrome P450 family 2 subfamily C member 19)
- CYP2J2 (cytochrome P450 family 2 subfamily J member 2)
- CYP3A4 (cytochrome P450 family 3 subfamily A member 4)
- CYP3A5 (cytochrome P450 family 3 subfamily A member 5)
- CYP3A7 (cytochrome P450 family 3 subfamily A member 7)
- CYP4A11 (cytochrome P450 family 4 subfamily A member 11)

Gene list: 5-hydroxythalidomide
Link: http://ctdbase.org/detail.go?type=chem&acc=C544471
